Organism: Sus scrofa
Source: Gene Ontology annotations
Aspect: molecular function
Evidence codes: IEA electronic annotation

Genes annotated directly (1):
- LDHD: enables, IEA

GO term: (2R)-2-hydroxycarboxylate dehydrogenase activity
Catalysis of the activity: a (2R)-2-hydroxycarboxylate + FAD + H+ = a 2-oxocarboxylate + FADH2.
Identifier: GO:0140174
Parent terms: is a (2R)-oxo-acid reductase activity
